Gene list: abnormal small intestinal microvillus morphology
Species: Mus musculus (genes given as human orthologs)
Database: Harmonizome dataset MPO Gene-Phenotype Associations
Description: any structural anomaly of the additional extensions of the villi of the small intestine which protrude from the apical surface of the epithelial cells lining the villi; the microvilli increase the absorptive surface area of the small intestine by approximately 600-fold (Mammalian Phenotype Ontology, MP_0008109)
Link: http://www.informatics.jax.org/searches/Phat.cgi?id=MP:0008109
Set type: phenotype
Association: gene-phenotype associations from phenotyping studies of knockout mice
Measurement: association by various assays depending on phenotype

Genes (7):
- CRB3 (crumbs cell polarity complex component 3)
- EZR (ezrin)
- HR (HR lysine demethylase and nuclear receptor corepressor)
- IGF2BP1 (insulin like growth factor 2 mRNA binding protein 1)
- RAB8A (RAB8A, member RAS oncogene family)
- SAV1 (salvador family WW domain containing protein 1)
- WASF1 (WASP family member 1)
